GO term: catalytic activity, acting on a tRNA
Species: Xenopus tropicalis
Database: Gene Ontology annotations
Description: Catalytic activity that acts to modify a tRNA.
Identifier: GO:0140101
Parent terms: is a catalytic activity, acting on RNA
Child terms with annotated genes: tRNA 2'-phosphotransferase activity (1); aminoacyl-tRNA deacylase activity (12); peptidyl-tRNA hydrolase activity (6); arginyl-tRNA--protein transferase activity (1); methionyl-tRNA formyltransferase activity (1); tRNA-specific ribonuclease activity (9); CCA tRNA nucleotidyltransferase activity (1); aminoacyl-tRNA ligase activity (43); tRNA methyltransferase activity (30); tRNA guanylyltransferase activity (1); tRNA-specific adenosine deaminase activity (8); tRNA-guanosine(34) queuine transglycosylase activity (3); tRNA-uridine aminocarboxypropyltransferase activity (2); tRNA-queuosine(34) beta-mannosyltransferase activity (1); tRNA dihydrouridine synthase activity (4); tRNA-2-methylthio-N(6)-dimethylallyladenosine(37) synthase activity (1); tRNA (N(6)-L-threonylcarbamoyladenosine(37)-C(2))-methylthiotransferase activity (1); L-seryl-tRNA(Sec) kinase activity (1); glutaminyl-tRNA synthase (glutamine-hydrolyzing) activity (3); tRNA cytidine N4-acetyltransferase activity (1); tRNA dimethylallyltransferase activity (1); tRNA-5-taurinomethyluridine 2-sulfurtransferase activity (1); tRNA N(6)-L-threonylcarbamoyladenine synthase activity (2); O-phosphoseryl-tRNA(Sec) selenium transferase activity (1); tRNA-4-demethylwyosine synthase activity (1); tRNA 4-demethylwyosine alpha-amino-alpha-carboxypropyltransferase activity (1); tRNA(Phe) (7-(3-amino-3-carboxypropyl)wyosine37-C2)-hydroxylase activity (1); tRNA pseudouridine synthase activity (8); tRNA uridine(34) acetyltransferase activity (1); tRNA 5-taurinomethyluridine synthase activity (1)
Aspect: molecular function
Evidence codes: IEA electronic annotation

Genes annotated directly (1):
- prorsd1 (prolyl-tRNA synthetase associated domain containing 1): enables, IEA

Further genes annotated to more specific terms (137):
- aars1 (alanyl-tRNA synthetase 1)
- aars2 (alanyl-tRNA synthetase 2, mitochondrial)
- aarsd1 (alanyl-tRNA synthetase domain containing 1)
- adad1 (adenosine deaminase domain containing 1)
- adad2 (adenosine deaminase domain containing 2)
- adar (adenosine deaminase, RNA-specific)
- adarb1 (adenosine deaminase, RNA-specific, B1)
- adarb2 (adenosine deaminase, RNA-specific, B2 (inactive))
- adat1 (adenosine deaminase, tRNA-specific 1)
- adat2 (adenosine deaminase, tRNA-specific 2)
- alb (albumin)
- alkbh8 (alkB homolog 8, tRNA methyltransferase)
- ate1 (arginyltransferase 1)
- cars1 (cysteinyl-tRNA synthetase 1)
- cars2 (cysteinyl-tRNA synthetase 2, mitochondrial)
- cdk5rap1 (CDK5 regulatory subunit associated protein 1)
- cdkal1 (CDK5 regulatory subunit associated protein 1-like 1)
- dalrd3 (DALR anticodon binding domain containing 3)
- dars1 (aspartyl-tRNA synthetase 1)
- dars2 (aspartyl-tRNA synthetase 2, mitochondrial)
- dtd1 (D-aminoacyl-tRNA deacylase 1)
- dtd2 (D-tyrosyl-tRNA deacylase 2 (putative))
- dtwd1 (DTW domain containing 1)
- dtwd2 (DTW domain containing 2)
- dus1l (dihydrouridine synthase 1-like)
- dus2 (dihydrouridine synthase 2)
- dus3l (dihydrouridine synthase 3-like)
- dus4l (dihydrouridine synthase 4-like)
- ears2 (glutamyl-tRNA synthetase 2, mitochondrial)
- elac1 (elaC ribonuclease Z 1)
- elac2 (elaC ribonuclease Z 2)
- elp3 (elongator acetyltransferase complex subunit 3)
- eprs1 (glutamyl-prolyl-tRNA synthetase 1)
- fars2 (phenylalanyl-tRNA synthetase 2, mitochondrial)
- farsa (phenylalanyl-tRNA synthetase subunit alpha)
- farsb (phenylalanyl-tRNA synthetase subunit beta)
- fdxacb1 (ferredoxin-fold anticodon binding domain containing 1)
- ftsj1 (FtsJ RNA methyltransferase homolog 1)
- gars1 (glycyl-tRNA synthetase 1)
- gatb (glutamyl-tRNA(Gln) amidotransferase, subunit B)
- gatc (glutamyl-tRNA(Gln) amidotransferase, subunit C)
- hars1 (histidyl-tRNA synthetase 1)
- hars2 (histidyl-tRNA synthetase 2)
- iars1 (isoleucyl-tRNA synthetase 1)
- iars2 (isoleucyl-tRNA synthetase 2, mitochondrial)
- kars1 (lysyl-tRNA synthetase 1)
- lars1 (leucyl-tRNA synthetase 1)
- lars2 (leucyl-tRNA synthetase 2)
- lcmt2 (leucine carboxyl methyltransferase 2)
- LOC100490752 (tRNA pseudouridine synthase A)
- LOC100497652 (probable peptidyl-tRNA hydrolase 2)
- lrrc47 (leucine rich repeat containing 47)
- mars1 (methionyl-tRNA synthetase 1)
- mars2 (methionyl-tRNA synthetase 2, mitochondrial)
- mettl1 (methyltransferase 1, tRNA methylguanosine)
- mettl1-B
- mettl2a (methyltransferase 2A, tRNA N3-cytidine)
- mettl6 (methyltransferase 6, tRNA N3-cytidine)
- mrpl58 (mitochondrial ribosomal protein L58)
- mtfmt (mitochondrial methionyl-tRNA formyltransferase)
- mto1 (mitochondrial tRNA translation optimization 1)
- nars1 (asparaginyl-tRNA synthetase 1)
- nars2 (asparaginyl-tRNA synthetase 2, mitochondrial)
- nat10 (N-acetyltransferase 10 (GCN5-related))
- nsun2 (NOP2/Sun RNA methyltransferase 2)
- onecut2 (one cut homeobox 2)
- osgep (O-sialoglycoprotein endopeptidase)
- osgepl1 (O-sialoglycoprotein endopeptidase-like 1)
- pars2 (prolyl-tRNA synthetase 2, mitochondria)
- prorp (protein only RNase P catalytic subunit)
- pstk (phosphoseryl-tRNA kinase)
- ptrh1 (peptidyl-tRNA hydrolase 1 homolog)
- ptrh2 (peptidyl-tRNA hydrolase 2)
- ptrhd1 (peptidyl-tRNA hydrolase domain containing 1)
- pus1 (pseudouridylate synthase 1)
- pus10 (pseudouridine synthase 10)
- pus3 (pseudouridine synthase 3)
- pusl1 (pseudouridine synthase like 1)
- qars1 (glutaminyl-tRNA synthetase 1)
- qng1 (Q-nucleotide N-glycosylase 1)
- qrsl1 (QRSL1, glutaminyl-tRNA amidotransferase subunit A)
- qtman (queuosine-tRNA mannosyltransferase)
- qtrt1 (queuine tRNA-ribosyltransferase 1)
- qtrt2 (queuine tRNA-ribosyltransferase accessory subunit 2)
- rars1 (arginyl-tRNA synthetase 1)
- rars2 (arginyl-tRNA synthetase 2, mitochondrial)
- rpp14 (ribonuclease P/MRP 14kDa subunit)
- rpp21 (ribonuclease P/MRP 21kDa subunit)
- rpp38 (ribonuclease P/MRP 38kDa subunit)
- rpp40 (ribonuclease P/MRP 40kDa subunit)
- rpusd4 (RNA pseudouridylate synthase domain containing 4)
- sars1 (seryl-tRNA synthetase 1)
- sars2 (seryl-tRNA synthetase 2, mitochondrial)
- sco2 (synthesis of cytochrome C oxidase 2)
- sepsecs (Sep (O-phosphoserine) tRNA:Sec (selenocysteine) tRNA synthase)
- slc35b3 (solute carrier family 35 member B3)
- tarbp1 (TAR (HIV-1) RNA binding protein 1)
- tars1 (threonyl-tRNA synthetase 1)
- tars2 (threonyl-tRNA synthetase 2, mitochondrial)
- tars3 (threonyl-tRNA synthetase 3)
- thg1l (tRNA-histidine guanylyltransferase 1-like)
- thumpd2 (THUMP domain containing 2)
- thumpd3 (THUMP domain containing 3)
- trdmt1 (tRNA aspartic acid methyltransferase 1)
- trit1 (tRNA isopentenyltransferase 1)
- trmo (tRNA methyltransferase O)
- trmt1 (tRNA methyltransferase 1)
- trmt10a (tRNA methyltransferase 10A)
- trmt10b (tRNA methyltransferase 10B)
- trmt10c (tRNA methyltransferase 10C, mitochondrial RNase P subunit)
- trmt11 (tRNA methyltransferase 11 homolog)
- trmt13 (tRNA methyltransferase 13 homolog (S. cerevisiae))
- trmt1l (tRNA methyltransferase 1 like)
- trmt2a (tRNA methyltransferase 2 homolog A)
- trmt2b (tRNA methyltransferase 2 homolog B)
- trmt44 (tRNA methyltransferase 44 homolog)
- trmt5 (tRNA methyltransferase 5)
- trmt61a (tRNA methyltransferase 61A)
- trmt61b (tRNA methyltransferase 61B)
- trmt9b (tRNA methyltransferase 9B (putative))
- trmt9bl (tRNA methyltransferase 9B like)
- trmu (tRNA mitochondrial 2-thiouridylase)
- trnt1 (tRNA nucleotidyl transferase, CCA-adding, 1)
- trpt1 (tRNA phosphotransferase 1)
- trub1 (TruB pseudouridine (psi) synthase family member 1)
- trub2 (TruB pseudouridine (psi) synthase family member 2)
- tsen2 (tRNA splicing endonuclease subunit 2)
- tsen34 (tRNA splicing endonuclease subunit 34)
- tyw1 (tRNA-yW synthesizing protein 1 homolog)
- tyw2 (tRNA wybutosine-synthesizing protein 2)
- tyw5 (tRNA-yW synthesizing protein 5)
- vars1 (valyl-tRNA synthetase 1)
- vars2 (valyl-tRNA synthetase 2, mitochondrial)
- wars1 (tryptophanyl-tRNA synthetase 1)
- wars2 (tryptophanyl tRNA synthetase 2, mitochondrial)
- yars1 (tyrosyl-tRNA synthetase 1)
- yars2 (tyrosyl-tRNA synthetase 2)
